Organism: Homo sapiens
Source: Rat Genome Database disease ontology annotations
Evidence codes: IAGP association of genotype and phenotype

Genes annotated directly (1):
- PTPMT1 (protein tyrosine phosphatase mitochondrial 1): IAGP from ClinVar; IAGP from OMIM

Disease: neurodevelopmental disorder with ataxia and brain abnormalities
A mitochondrial metabolism disease characterized by developmental delay, microcephaly, facial dysmorphism, epilepsy, spasticity, cerebellar ataxia and nystagmus, sensorineural hearing loss, optic atrophy, and bulbar dysfunction with neonatal/infantile onset that has material basis in homozygous mutation in the PTPMT1 gene on chromosome 11p11.
Identifier: DOID:0070808
Synonyms: NEDAXBA
Parent terms: is a autosomal recessive disease; is a microcephaly; is a epilepsy; is a mitochondrial metabolism disease; is a Facies; is a Neurodevelopmental Disorders; is a Ataxia
